Malassezia furfur: curated Gene Ontology annotations
Source: UniProt-GOA
Evidence codes: EXP inferred from experiment; ISS sequence or structural similarity

extracellular region (cellular component, GO:0005576)
- LIP3 (Secreted triacylglycerol lipase LIP3): located in, EXP PMID:31860440
- LIP1 (Secreted triacylglycerol lipase LIP1): located in, EXP PMID:16436442
- LIP5 (Secreted triacylglycerol lipase LIP5): located in, EXP PMID:31860440
- LIP4 (Secreted triacylglycerol lipase LIP4): located in, EXP PMID:31860440
- LIP6 (Secreted triacylglycerol lipase LIP6): located in, EXP PMID:31860440

diacylglycerol lipase activity (molecular function, GO:0120516)
- LIP1: enables, ISS

monoacylglycerol lipase activity (molecular function, GO:0047372)
- LIP1: enables, EXP PMID:16436442

thioredoxin-dependent peroxiredoxin activity (molecular function, GO:0140824)
- P56577 (Putative peroxiredoxin): enables, ISS
- P56578 (Putative peroxiredoxin): enables, ISS

triacylglycerol lipase activity (molecular function, GO:0004806)
- LIP1: enables, EXP PMID:16436442
